# NONHSAG031973

Organism: Homo sapiens
Source: miEAA, NPInter precursor

microRNAs (4):
hsa-mir-107 hsa-mir-148b hsa-mir-24-1 hsa-mir-6838
